Organism: Homo sapiens
Source: Enrichr library PFOCR Pathways 2023
Set type: genes read from a pathway figure of a published paper
Resource: https://pfocr.wikipathways.org/

Genes (19):
IFNA9 STAT2 IFNA5 TRA IFNA11 IFNA2 IFNA15 IFNA16 TANK IFNA14 IFNA6 IFNA4 IFNA13 IFNA7 IFNAB IFNA12 IRF7 ISG15 IFNA1

Gene set: PMC3633842 F2
Study: PMC3633842
